Disease: mega-corpus-callosum syndrome with cerebellar hypoplasia and cortical malformations
Species: Xenopus laevis
Database: Alliance of Genome Resources disease annotations
Description: A syndromic intellectual disability characterized by global developmental delay, impaired intellectual development, and characteristic brain abnormalities that has material basis in heterozygous mutation in the MAST1 gene on chromosome 19p13.13.
Identifier: DOID:0111403
Synonyms: MAST1-RELATED CONDITION; MCCCHCM
Parent terms: is a autosomal dominant disease; is a syndromic intellectual disability
Evidence codes: IEA electronic annotation

Associated genes (2):
- mast1.S (microtubule associated serine/threonine kinase 1 S homeolog): implicated via orthology, IEA based on MAST1 (Hsa)
- mast1.L (microtubule associated serine/threonine kinase 1 L homeolog): implicated via orthology, IEA based on MAST1 (Hsa)
